Organism: Drosophila melanogaster
Source: Alliance of Genome Resources disease annotations
Evidence codes: IEA electronic annotation

Associated genes (1):
- TyrRS (Tyrosyl-tRNA synthetase): implicated via orthology, IEA based on TYS1 (Sce)

Disease: multisystem proteinopathy
A motor neuron disease that has material basis in some inheritance and affects muscle, bone, and the nervous system.
Identifier: DOID:070355
Parent terms: is a motor neuron disease
